ASF1B
Homo sapiens, miEAA, miRTarBase mature

microRNAs (9):
- hsa-miR-3677-5p
- hsa-miR-26b-5p
- hsa-miR-214-3p
- hsa-miR-18a-3p
- hsa-miR-92b-3p
- hsa-miR-130b-5p
- hsa-miR-324-5p
- hsa-miR-193b-3p
- hsa-miR-3133
